# medium-chain fatty acid metabolic process

Organism: Bos taurus
Source: Gene Ontology annotations
Aspect: biological process
Evidence codes: IEA electronic annotation; ISS sequence or structural similarity

The chemical reactions and pathways involving a medium-chain fatty acid. A medium-chain fatty acid has an aliphatic tail containing 6 to 12 carbons.

Genes annotated directly (3):
- ACADM (acyl-CoA dehydrogenase medium chain): involved in, IEA
- CRAT (carnitine O-acetyltransferase): involved in, IEA
- CROT (carnitine O-octanoyltransferase): involved in, ISS PMID:10486279

Further genes annotated to more specific terms (6):
ABHD3, GLYATL2, OLAH, ABHD2, OXSM, ABHD1

Identifier: GO:0051791
Synonyms: medium chain fatty acid metabolic process; medium chain fatty acid metabolism; medium-chain fatty acid metabolism
Parent terms: is a fatty acid metabolic process
Child terms with annotated genes: medium-chain fatty acid biosynthetic process (5); medium-chain fatty acid catabolic process (5)
